Organism: Caenorhabditis elegans
Source: WormBase phenotype annotations

Genes whose perturbation gives this phenotype (2):
- smf-2 (NRAMP-like transporter smf-2): (allele) WBPaper00035485
- smf-3 (NRAMP-like transporter smf-3): (allele) WBPaper00035485

Phenotype: manganese homeostasis variant
Variations in the regulation of levels, transport, and metabolism of manganese ions within an organism compared to control.
Identifier: WBPhenotype:0001862
Parent terms: is a metal homeostasis variant
